# Ccm2

Organism: Mus musculus
Source: miEAA, NPInter mature

microRNAs (7):
mmu-miR-27a-3p mmu-miR-1953 mmu-miR-27b-3p mmu-miR-376c-3p mmu-miR-483-3p mmu-miR-6539 mmu-miR-128-3p
